bufalin
Homo sapiens, DSigDB

Evidence: ChEMBL activity

Targets (1):
- CLCN3 (Cl-/H+ antiporter 3)
